# IGLV1-36

Organism: Homo sapiens
Source: miEAA, miRTarBase mature

microRNAs (1):
- hsa-miR-335-5p
